GO term: inositol biosynthetic process
Species: Arabidopsis thaliana
Database: Gene Ontology annotations
Description: The chemical reactions and pathways resulting in the formation of inositol, 1,2,3,4,5,6-cyclohexanehexol, a growth factor for animals and microorganisms.
Identifier: GO:0006021
Synonyms: inositol anabolism; inositol biosynthesis; inositol formation; inositol synthesis; vitamin Bh biosynthesis; vitamin Bh biosynthetic process
Parent terms: is a inositol metabolic process; is a polyol biosynthetic process
Aspect: biological process
Evidence codes: IBA biological aspect of ancestor; IDA direct assay; IEA electronic annotation; IMP mutant phenotype

Genes annotated directly (6):
- IMPL1 (myo-inositol monophosphatase like 1): involved in, IEA
- IMPL2 (inositol monophosphatase family protein): involved in, IEA
- MIPS1 (myo-inositol-1-phosphate synthase 1): acts upstream of or within, IDA PMID:12228386 | involved in, IEA; IBA
- MIPS2 (myo-inositol-1-phosphate synthase 2): involved in, IEA; IBA
- MIPS3 (myo-inositol-1-phosphate synthase 3): involved in, IEA; IBA
- VTC4 (Inositol monophosphatase family protein): acts upstream of or within, IMP PMID:19339506 | involved in, IEA
